Hyperparathyroidism-Jaw Tumor Syndrome
Homo sapiens, Enrichr library DisGeNET

Set type: genes associated with a disease
Resource: https://www.disgenet.org

Genes (14):
- CASR (calcium sensing receptor)
- CDC73 (cell division cycle 73)
- FGFR1 (fibroblast growth factor receptor 1)
- HPT (hypoparathyroidism)
- MEN1 (menin 1)
- MIB1 (MIB E3 ubiquitin protein ligase 1)
- NELFE (negative elongation factor complex member E)
- PAF1 (PAF1 component of Paf1/RNA polymerase II complex)
- PCLAF (PCNA clamp associated factor)
- RET (ret proto-oncogene)
- RIMS2 (regulating synaptic membrane exocytosis 2)
- TCHP (trichoplein keratin filament binding)
- TSC1 (TSC complex subunit 1)
- UCHL1 (ubiquitin C-terminal hydrolase L1)
